# 6-phosphofructo-2-kinase/fructose-2,6-biphosphatase complex

Organism: Bos taurus
Source: Gene Ontology annotations
Aspect: cellular component
Evidence codes: IBA biological aspect of ancestor; IEA electronic annotation; ISS sequence or structural similarity

A homodimeric, bifunctional enzyme complex which catalyzes the synthesis and degradation of fructose 2,6-bisphosphate, and is required for both glycolysis and gluconeogenesis.

Genes annotated directly (2):
- PFKFB1 (6-phosphofructo-2-kinase/fructose-2,6-biphosphatase 1): part of, IBA; IEA; ISS
- PFKFB3 (6-phosphofructo-2-kinase/fructose-2,6-biphosphatase 3): part of, IEA

Identifier: GO:0043540
Parent terms: is a transferase complex, transferring phosphorus-containing groups; part of cytosol
